# hawkinsinuria

Organism: Homo sapiens
Source: GenCC gene-disease validity submissions

Genes (1):
- HPD (4-hydroxyphenylpyruvate dioxygenase): limited (autosomal dominant, ClinGen) PMID:4627454 PMID:7774914; limited (unknown, Labcorp Genetics (formerly Invitae)) PMID:10942115 PMID:11073718; strong (autosomal dominant, G2P); strong (autosomal dominant, PanelApp Australia) PMID:10942115 PMID:17560158

Identifier: MONDO:0007700
